brachydactyly type D
Danio rerio, Alliance of Genome Resources disease annotations

A brachydactyly characterized by short and broad terminal phalanges of the thumbs and big toes that has material basis in mutation in the HOXD13 gene on chromosome 2q31.1.

Identifier: DOID:0110971
Synonyms: BDD; stub thumb
Parent terms: is a brachydactyly; is a autosomal dominant disease
Evidence codes: IEA electronic annotation

Associated genes (1):
- hoxd13a (homeobox D13a): implicated via orthology, IEA based on HOXD13 (Hsa)
